Organism: Rattus norvegicus
Source: Gene Ontology annotations
Aspect: biological process
Evidence codes: ISS sequence or structural similarity

Genes annotated directly (2):
- Fgf13 (fibroblast growth factor 13): involved in, ISS
- Scn1b: involved in, ISS

GO term: positive regulation of voltage-gated sodium channel activity
Any process that activates or increases the frequency, rate or extent of voltage-gated sodium channel activity.
Identifier: GO:1905152
Synonyms: positive regulation of voltage gated sodium channel activity; positive regulation of voltage-dependent sodium channel activity; positive regulation of voltage-gated sodium ion channel activity; positive regulation of voltage-sensitive sodium channel; up regulation of voltage gated sodium channel activity; up regulation of voltage-dependent sodium channel activity
Parent terms: is a regulation of voltage-gated sodium channel activity; is a positive regulation of sodium ion transmembrane transporter activity; is a positive regulation of cation channel activity
